# impaired intellectual development and distinctive facial features with or without cardiac defects

Organism: Xenopus tropicalis
Source: Alliance of Genome Resources disease annotations
Evidence codes: IEA electronic annotation

A syndromic intellectual disability characterized by mild-to-profound developmental delay, intellectual disability, speech delay, hypotonia, variable congenital heart defects, and distinctive dysmorphic facial features including frontal bossing, upslanting palpebral fissures, depressed nasal bridge with bulbous tip, and macrostomia that has material basis in heterozygous mutation in the MED13L gene on chromosome 12q24.

Associated genes (1):
- med13l (mediator complex subunit 13-like): implicated via orthology, IEA based on MED13L (Hsa), Med13l (Mmu)

Identifier: DOID:0070776
Synonyms: Asadollahi-Rauch syndrome; cardiac anomalies - developmental delay - facial dysmorphism syndrome; impaired intellectual development and distinctive facial features with or without cardiac defects; MED13L-related intellectual disability; MED13L syndrome; mental retardation and distinctive facial features with or without cardiac defects
Parent terms: is a autosomal recessive disease; is a syndromic intellectual disability; is a congenital heart disease; is a Facies; is a Craniofacial Abnormalities
